# abnormality of the gastrointestinal tract

Organism: Homo sapiens
Source: Harmonizome dataset HPO Gene-Disease Associations
Set type: phenotype
Association: gene-phenotype associations by mapping disease genes to disease phenotypes
Measurement: association by data aggregation

Genes (741):
AAAS, AAGAB, ABCB1, ABCB11, ABCB4, ABCC2, ABCC6, ABCD1, ABCD4, ACOX1, ACTA1, ACTA2, ACTB, ACTG2, ACVRL1, ADA, ADAM17, AFG3L2, AGA, AGGF1, AHI1, AICDA, AIRE, AK2, AKR1D1,
AKT1, ALDOB, ALG3, ALS2, AMACR, AMER1, ANTXR2, AP1S1, AP2S1, APC, APOA1, APOB, AR, ARHGAP31, ARL13B, ARL6, ARNT2, ARVCF, ARX, ASCC1, ASCL1, ASXL1, ATP1A3, ATP7A, ATP7B,
ATP8B1, ATRX, ATXN1, ATXN10, ATXN2, ATXN3, ATXN7, ATXN8, ATXN8OS, AVP, AXIN1, AXIN2, B3GALT6, B3GLCT, B9D1, BAAT, BAX, BAZ1B, BBS1, BBS10, BBS12, BBS2, BBS4, BBS5, BBS7,
BBS9, BCOR, BCR, BDNF, BIRC3, BLM, BLNK, BMPR1A, BRAF, BRCA2, BRIP1, BTK, BUB1, BUB1B, BUB3, C4A, CACNA1A, CASP10, CASP8, CAV1, CAVIN1, CBLIF, CBS, CC2D2A, CCBE1,
CCDC22, CCN2, CCR6, CD19, CD3G, CD79A, CD79B, CD81, CDC6, CDH1, CDK4, CDKL5, CDKN1A, CDKN1B, CDKN1C, CDKN2A, CDKN2B, CDKN2C, CDKN2D, CEP290, CEP41, CEP57, CFM1, CFTR, CHAT,
CHCHD10, CHD7, CHEK2, CHMP1A, CHMP2B, CHRM3, CHRNA1, CHRNB1, CHRND, CHRNE, CHRNG, CHST14, CIITA, CISD2, CLCN1, CLIP2, CLMP, COG4, COG6, COL14A1, COL18A1, COL1A1, COL3A1, COL5A1, COL5A2,
COL7A1, COLQ, COMT, COX4I2, COX7B, CPLANE1, CR2, CREBBP, CRKL, CSPP1, CTC1, CTHRC1, CTLA4, CTNNB1, CTNS, CYBA, CYBB, CYP27A1, CYP7B1, DCC, DCHS1, DCLRE1C, DCTN4, DDC, DDHD2,
DDIT3, DDOST, DDX59, DGAT1, DHCR24, DHCR7, DHODH, DIS3L2, DKC1, DMPK, DNAJB6, DNASE1L3, DNMT3B, DOCK6, DPYS, DSP, DYNC2H1, DYNC2I1, DYNC2I2, ECE1, EDN3, EDNRB, EFEMP2, EFTUD2, EHMT1,
ELN, ELP1, ENG, EOGT, EP300, EPCAM, EPHX1, ERBB2, ERCC2, ERCC3, ERCC4, EWSR1, EYA1, F12, F2, F5, F9, FAH, FANCA, FANCB, FANCC, FANCD2, FANCE, FANCF, FANCG,
FANCI, FANCL, FANCM, FAT4, FBLN5, FBN2, FBXL4, FERMT1, FGA, FGB, FGF20, FGFR1, FGFR2, FGFR3, FGG, FH, FIG4, FLCN, FLNA, FLVCR1, FMR1, FOXF1, FOXG1, FOXP1, FOXP3,
FRAS1, FREM1, FREM2, FTL, FUS, FUZ, G6PC1, GABRD, GATA1, GATA3, GATA6, GBA1, GBE1, GCH1, GDF2, GDF3, GDF6, GDNF, GFI1B, GJB1, GJB2, GJB6, GLA, GLI3, GMPPA,
GNA11, GNAI3, GNAS, GNS, GP1BB, GPC3, GPC4, GPIHBP1, GREM1, GRIP1, GTF2H5, GTF2I, GTF2IRD1, GUCY1A1, GUCY2C, H19, HBB, HCCS, HDAC4, HDAC8, HESX1, HFE, HGSNAT, HIRA, HLA-B,
HLA-DPB1, HLA-DRB1, HMBS, HMGA2, HNF1A, HNF1B, HOXD13, HPGD, HPRT1, HPS1, HPSE2, HRAS, HSD3B7, ICOS, IDS, IDUA, IFT27, IFT80, IGF2R, IGHM, IGLL1, IL10, IL10RA, IL10RB, IL12B,
IL12RB2, IL21, IL23R, IL2RG, IL7R, INPP5E, IRF1, IRF5, IRGM, IRX5, ITGA2B, ITGA6, ITGA8, ITGB2, ITGB3, ITGB4, JAG1, JAK2, JAK3, JUP, KANSL1, KAT6B, KCNAB2, KCND3, KCNK9,
KCNQ1OT1, KIF7, KIFBP, KIT, KLF6, KLLN, KMT2D, KRAS, KRT18, KRT8, L1CAM, LAMA3, LAMB3, LAMC2, LBR, LCT, LEMD3, LIFR, LIG4, LIMK1, LIPA, LMNB1, LPIN2, LRBA, LRIG2,
LRP2, LRP5, LRRC8A, LRRFIP2, LTBP4, LYST, LZTFL1, MALT1, MAPK1, MAPT, MATR3, MBTPS2, MC1R, MCC, MCEE, MCM6, MDM2, MECP2, MED12, MED17, MEFV, MEGF10, MEN1, MEOX1, MET,
MID1, MITF, MKKS, MKS1, MLH1, MLH3, MLX, MMP1, MNX1, MPI, MPL, MPZ, MS4A1, MSH2, MSH6, MSR1, MT-CO1, MT-CO2, MT-CO3, MT-ND1, MT-ND4, MT-ND5, MT-ND6, MT-TE, MT-TF,
MT-TH, MT-TK, MT-TL1, MT-TQ, MT-TS1, MT-TS2, MT-TW, MTM1, MTRFR, MTTP, MUSK, MUTYH, MVK, MYCN, MYD88, MYH8, MYH9, MYO5B, MYOT, NAA10, NALCN, NBN, NCF1, NCF2, NCF4,
NEB, NEK1, NEXMIF, NFKB2, NFKBIA, NHP2, NIPBL, NOD2, NOP10, NOTCH1, NOTCH2, NOTCH3, NPC1, NPC2, NPHP1, NPHP3, NPHS1, NRAS, NRTN, NRXN1, NSD1, NSUN2, NUP62, OCRL, OFD1,
OPLAH, OPTN, ORC1, ORC4, OTC, OTX2, PABPN1, PALB2, PANK2, PAX3, PCNA, PCSK1, PDE6D, PDGFRA, PDGFRB, PDGFRL, PDP1, PEX1, PEX10, PEX11B, PEX12, PEX13, PEX14, PEX16, PEX19,
PEX2, PEX26, PEX3, PEX5, PEX6, PFN1, PHOX2B, PIEZO2, PIGN, PIGO, PIGV, PIK3CA, PIK3R1, PITX2, PKD1, PKHD1, PKP1, PLA2G6, PLCG2, PLEC, PLG, PLOD1, PLP1, PMS1, PMS2,
PNKD, PNLIP, POLG, POLG2, POLR1C, POLR1D, POLR3A, POMT1, PORCN, POT1, POU6F2, PQBP1, PRDM16, PRKCD, PRKCG, PRKCSH, PRKRA, PRNP, PROKR2, PRPS1, PRSS1, PRTN3, PSAP, PSEN1, PSTPIP1,
PTCH1, PTCH2, PTDSS1, PTEN, PTPN12, PTPN22, PTPN3, PTPRJ, PTS, PYCR1, QDPR, RAD21, RAD51C, RAD54B, RAG1, RAG2, RAPSN, RARB, RB1, RBM8A, RBPJ, RECQL4, REEP1, RET, RFC2,
RFX5, RFX6, RFXANK, RFXAP, RHBDF2, RIPK4, RMRP, ROR2, RPGRIP1L, RPS19, RPS6KA3, RRM2B, RTEL1, SALL1, SALL4, SAR1B, SBDS, SCARB2, SCN4A, SDHA, SDHB, SDHC, SDHD, SEC23A, SEC63,
SELENON, SEMA3E, SERPINA1, SERPING1, SERPINH1, SETBP1, SETX, SF3B4, SH2B1, SHANK3, SHH, SI, SKI, SKIC2, SKIC3, SLC10A2, SLC19A2, SLC19A3, SLC25A13, SLC2A10, SLC2A2, SLC30A2, SLC35A2, SLC37A4, SLC39A4,
SLC46A1, SLC52A2, SLC52A3, SLC6A19, SLC6A3, SLC6A8, SLC9A6, SLCO1B1, SLCO1B3, SLCO2A1, SLX4, SMAD4, SMC1A, SMC3, SNAI2, SNAP29, SOD1, SOX10, SOX2, SOX3, SPG11, SPG21, SPG7, SPINK1, SPINK5,
SRCAP, STAT3, STAT4, STK11, STRA6, STS, STX1A, STX3, SUFU, SYT14, TARDBP, TBCE, TBL2, TBP, TBX1, TBX3, TCF3, TCF4, TCOF1, TCTN1, TCTN2, TCTN3, TECPR2, TEK, TERC,
TERT, TET2, TFAP2A, TGFB1, TGFBR2, TIMM8A, TINF2, TJP2, TLR4, TMEM138, TMEM216, TMEM231, TMEM237, TMEM67, TNFRSF13B, TNFRSF13C, TNFRSF1A, TNFSF12, TNXB, TP53, TP63, TPM3, TREX1, TRIM32, TSC1,
TSC2, TSPYL1, TTC7A, TTC8, TUBB4A, TWIST2, TWNK, TYMP, UBE3B, UBR1, UFD1, UPB1, UROD, USB1, VAMP1, VANGL1, VAPB, VIPAS39, VPS13A, VPS33B, VWF, WAS, WASHC5, WDPCP, WDR35,
WFS1, WIPF1, WNK1, WNT3, WNT5A, WNT7A, WRAP53, WRN, WT1, YARS2, ZBTB24, ZEB2, ZFYVE26, ZIC3, ZNF423, ZNF592

Link: http://compbio.charite.de/hpoweb/showterm?id=HP:0011024
